TMED4 (Homo sapiens): relations recorded in curated interaction databases

TMED4 interacts with ATP2A3 (BioGRID) [PMID 33961781]; B4GAT1 (BioGRID) [PMID 33961781]; BCAR1 (BioGRID) [PMID 33001583]; CDK5RAP3 (IntAct/BioGRID) [PMID 28514442, 33961781]; CHCHD6 (BioGRID) [PMID 22939629]; CHRNA4 (BioGRID) [PMID 33961781]; CHST8 (IntAct/BioGRID) [PMID 26186194, 28514442, 33961781]; CRLF2 (BioGRID) [PMID 33961781]; ECPAS (BioGRID) [PMID 20682791]; ELAVL1 (BioGRID) [PMID 19322201]; EMC1 (BioGRID) [PMID 27342126]; EMC2 (BioGRID) [PMID 27342126]; ENG (IntAct/BioGRID) [PMID 31540324]; ESR2 (BioGRID) [PMID 29509190]; F2RL1 (BioGRID) [PMID 33961781]; FBXO2 (BioGRID) [PMID 33961781]; FGF3 (IntAct/BioGRID) [PMID 28514442, 33961781]; GOLGA2 (BioGRID) [PMID 35271311]; GORASP2 (IntAct/BioGRID) [PMID 28514442, 33961781, 35271311]; HDLBP (BioGRID) [PMID 36244648]; HEATR3 (BioGRID) [PMID 33961781]; HTR3C (IntAct/BioGRID) [PMID 26186194, 28514442]; IKBIP (BioGRID) [PMID 22939629]; IL13RA2 (IntAct/BioGRID) [PMID 28514442, 33961781]; KCNK1 (BioGRID) [PMID 33961781].
TMED4 interacts with KIF14 (BioGRID) [PMID 31586073]; LGI1 (BioGRID) [PMID 33961781]; LIPG (IntAct/BioGRID) [PMID 28514442, 33961781]; LMAN1 (BioGRID) [PMID 26344197]; LNX1 (BioGRID) [PMID 29121065]; LRRC59 (BioGRID) [PMID 34079125]; MAPT (IntAct) [PMID 35063084]; MMGT1 (BioGRID) [PMID 27342126]; MOV10 (BioGRID) [PMID 22658674]; MYBBP1A (BioGRID) [PMID 35271311]; NAGLU (BioGRID) [PMID 26344197]; NID2 (BioGRID) [PMID 33961781]; NUP62 (BioGRID) [PMID 33961781]; NXF1 (BioGRID) [PMID 22658674]; PDHA1 (IntAct/BioGRID) [PMID 29128334]; PEBP1 (IntAct/BioGRID) [PMID 31980649]; PNMA8A (BioGRID) [PMID 33961781]; PPIC (BioGRID) [PMID 22939629]; PRKN (BioGRID) [PMID 35256949]; RAB1A (BioGRID) [PMID 35271311]; RAF1 (BioGRID) [PMID 36244648]; RFX3 (IntAct/BioGRID) [PMID 27173435]; RPUSD4 (BioGRID) [PMID 33961781]; SCN3B (IntAct/BioGRID) [PMID 28514442, 33961781]; SEC62 (BioGRID) [PMID 33961781].
TMED4 interacts with SF1 (BioGRID) [PMID 22939629]; SLC25A3 (BioGRID) [PMID 22939629]; SLC7A14 (BioGRID) [PMID 33961781]; SPCS1 (BioGRID) [PMID 33961781]; SPPL2B (IntAct/BioGRID) [PMID 28514442, 33961781]; SRPRB (BioGRID) [PMID 22939629]; SYNE3 (BioGRID) [PMID 34079125]; TGOLN2 (BioGRID) [PMID 35696571]; TIAM1 (IntAct) [PMID 35914814]; TMED10 (IntAct/BioGRID) [PMID 26186194, 26344197, 28514442, 33961781, 35271311]; TMED2 (IntAct/BioGRID) [PMID 22939629, 26344197, 28514442, 33961781, 35271311]; TMED3 (IntAct/BioGRID) [PMID 26186194, 28514442, 33961781]; TMED5 (BioGRID) [PMID 33961781]; TMED7 (BioGRID) [PMID 33961781]; TMED9 (BioGRID) [PMID 33961781]; TMEM106B (BioGRID) [PMID 33545068]; TMEM59 (BioGRID) [PMID 33961781]; TPGS1 (BioGRID) [PMID 33961781]; TRIM67 (BioGRID) [PMID 36215168]; YIPF5 (BioGRID) [PMID 35271311]; ZRANB1 (BioGRID) [PMID 35944360].